Organism: Mus musculus
Source: MSigDB 2026.2.Mm, Mammalian Phenotype Ontology

Members (5):
- Vegfa (vascular endothelial growth factor A)
- Lcat (lecithin cholesterol acyltransferase)
- Ren1 (renin 1 structural)
- Clcnkb (chloride channel, voltage-sensitive Kb)
- Agt (angiotensinogen)

Set: MP_ABNORMAL_KIDNEY_AFFERENT_ARTERIOLE_MORPHOLOGY
any structural anomaly of the blood vessels that branch from the kidney interlobular artery, convey blood to the glomerular capillaries, and play an important role in the regulation of blood pressure as a part of the tubuloglomerular feedback mechanism
Exact source: MP:0011312
